# RNA processing

Organism: Mus musculus
Source: miEAA, miRPathDB GO Biological process mature

microRNAs (5):
- mmu-miR-100-3p
- mmu-miR-222-3p
- mmu-miR-33-5p
- mmu-miR-7085-3p
- mmu-miR-874-3p
